Organism: Homo sapiens
Source: miEAA, GO Annotations indirect mature

microRNAs (18):
hsa-miR-4446-5p, hsa-miR-6129, hsa-miR-1908-3p, hsa-miR-1199-3p, hsa-miR-6873-5p, hsa-miR-6130, hsa-miR-6778-5p, hsa-miR-182-5p, hsa-miR-6133, hsa-miR-5006-3p, hsa-miR-6853-5p, hsa-miR-339-5p, hsa-miR-196a-3p, hsa-miR-6127, hsa-miR-1233-5p, hsa-miR-4755-5p, hsa-miR-4510, hsa-miR-6760-5p

microRNA set: nitrite transport (GO:0015707)
